# positive regulation of phospholipid catabolic process

Organism: Rattus norvegicus
Source: Gene Ontology annotations
Aspect: biological process
Evidence codes: IDA direct assay; ISO sequence orthology

Any process that increases the rate, frequency, or extent of phospholipid catabolism, the chemical reactions and pathways resulting in the breakdown of phospholipids, any lipid containing phosphoric acid as a mono- or diester.

Genes annotated directly (3):
- Apoc2 (apolipoprotein C2): involved in, ISO
- Pla2g5 (phospholipase A2, group V): involved in, IDA PMID:7947992
- Pla2g6 (phospholipase A2 group VI): involved in, IDA PMID:9111008

Further genes annotated to more specific terms (2):
Enpp7, Prkcd

Identifier: GO:0060697
Parent terms: is a positive regulation of lipid catabolic process; is a regulation of phospholipid catabolic process; is a positive regulation of phospholipid metabolic process
Regulates: positively regulates phospholipid catabolic process
Child terms with annotated genes: positive regulation of sphingomyelin catabolic process (2)
